# muscle cell of abdominal 2 ventral oblique muscle 4

Organism: Drosophila melanogaster
Source: Alliance of Genome Resources curated wild-type expression

Any muscle cell (FBbt:00005074) that is part of some abdominal 2 ventral oblique muscle 4 (FBbt:00058523).

Genes expressed here (1):
- mtSSB (mitochondrial single stranded DNA-binding protein): (larval stage, protein expression) PMID:1460464

Identifier: FBbt:00000705
Synonyms: A2 VO4 cell
Parent terms: is a muscle cell of ventral oblique muscle 4; part of abdominal 2 ventral oblique muscle 4
